Organism: Mus musculus
Source: miEAA, GO Annotations indirect mature

microRNAs (215):
mmu-miR-19a-3p, mmu-miR-106b-5p, mmu-miR-590-5p, mmu-miR-466l-3p, mmu-miR-669m-5p, mmu-miR-20b-5p, mmu-miR-3097-3p, mmu-miR-105, mmu-miR-181a-5p, mmu-miR-181b-5p, mmu-miR-93-5p, mmu-miR-96-5p, mmu-miR-298-5p, mmu-miR-467g, mmu-miR-130b-3p, mmu-miR-3082-5p, mmu-miR-712-5p, mmu-miR-148b-3p, mmu-miR-3098-3p, mmu-miR-297a-5p, mmu-miR-139-5p, mmu-miR-1929-5p, mmu-miR-3085-3p, mmu-miR-7b-5p, mmu-miR-466n-3p,
mmu-miR-18b-5p, mmu-let-7a-5p, mmu-miR-1927, mmu-let-7d-5p, mmu-miR-201-5p, mmu-miR-133a-3p, mmu-miR-706, mmu-miR-1983, mmu-miR-3070-3p, mmu-miR-200b-3p, mmu-miR-5107-5p, mmu-miR-290a-5p, mmu-miR-185-5p, mmu-let-7i-5p, mmu-miR-495-3p, mmu-miR-26a-5p, mmu-miR-216b-5p, mmu-miR-434-3p, mmu-miR-292a-5p, mmu-miR-150-5p, mmu-miR-1958, mmu-miR-425-5p, mmu-miR-5116, mmu-miR-1904, mmu-miR-871-5p,
mmu-miR-741-3p, mmu-miR-340-5p, mmu-miR-2183, mmu-miR-466m-3p, mmu-miR-541-5p, mmu-miR-412-3p, mmu-miR-29a-3p, mmu-miR-369-3p, mmu-miR-3072-3p, mmu-miR-92a-3p, mmu-miR-3070-2-3p, mmu-miR-205-5p, mmu-miR-466i-3p, mmu-miR-203-5p, mmu-miR-29b-2-5p, mmu-miR-19b-3p, mmu-miR-449a-5p, mmu-miR-149-5p, mmu-miR-345-3p, mmu-miR-1943-5p, mmu-miR-544-3p, mmu-let-7c-5p, mmu-miR-200a-3p, mmu-miR-338-3p, mmu-miR-141-3p,
mmu-miR-106a-5p, mmu-miR-669m-3p, mmu-miR-143-5p, mmu-miR-23b-3p, mmu-miR-30c-5p, mmu-miR-467f, mmu-miR-344d-3p, mmu-miR-5135, mmu-miR-1933-3p, mmu-miR-450b-3p, mmu-miR-300-3p, mmu-miR-324-3p, mmu-miR-466h-5p, mmu-miR-146b-5p, mmu-miR-122-5p, mmu-miR-466f, mmu-miR-465a-5p, mmu-miR-329-3p, mmu-miR-18a-5p, mmu-miR-98-5p, mmu-miR-23a-3p, mmu-miR-1199-5p, mmu-miR-466l-5p, mmu-miR-882, mmu-miR-30d-5p,
mmu-miR-374b-5p, mmu-miR-503-5p, mmu-miR-1192, mmu-miR-709, mmu-miR-875-3p, mmu-let-7f-5p, mmu-miR-376c-3p, mmu-miR-202-3p, mmu-miR-34b-5p, mmu-miR-3089-5p, mmu-miR-463-3p, mmu-miR-194-5p, mmu-miR-9-5p, mmu-miR-21a-5p, mmu-miR-30a-5p, mmu-miR-211-5p, mmu-miR-377-3p, mmu-miR-30e-5p, mmu-miR-692, mmu-miR-140-5p, mmu-miR-466k, mmu-miR-129-5p, mmu-miR-351-5p, mmu-miR-103-3p, mmu-miR-466f-3p,
mmu-miR-10a-5p, mmu-miR-199a-3p, mmu-miR-125b-5p, mmu-miR-1896, mmu-miR-124-3p, mmu-miR-143-3p, mmu-miR-128-3p, mmu-miR-465c-5p, mmu-miR-152-3p, mmu-let-7e-5p, mmu-miR-466a-3p, mmu-miR-410-3p, mmu-miR-203-3p, mmu-miR-615-5p, mmu-miR-451a, mmu-miR-466n-5p, mmu-miR-327, mmu-miR-5101, mmu-miR-17-5p, mmu-miR-23b-5p, mmu-miR-223-3p, mmu-miR-136-5p, mmu-miR-155-5p, mmu-miR-680, mmu-miR-301b-3p,
mmu-miR-204-5p, mmu-miR-703, mmu-miR-342-3p, mmu-miR-466p-3p, mmu-miR-3065-5p, mmu-miR-758-3p, mmu-miR-1306-5p, mmu-miR-883b-3p, mmu-miR-20a-5p, mmu-miR-466i-5p, mmu-let-7g-5p, mmu-miR-124-5p, mmu-miR-1a-3p, mmu-miR-378a-3p, mmu-miR-466d-3p, mmu-let-7b-5p, mmu-miR-344e-3p, mmu-miR-326-3p, mmu-miR-1960, mmu-miR-137-3p, mmu-miR-466b-3p, mmu-miR-466f-5p, mmu-miR-7a-5p, mmu-miR-686, mmu-miR-10b-5p,
mmu-miR-3064-5p, mmu-miR-1955-3p, mmu-miR-3473c, mmu-miR-717, mmu-miR-15a-5p, mmu-miR-24-3p, mmu-miR-296-3p, mmu-miR-362-3p, mmu-miR-465b-5p, mmu-miR-543-3p, mmu-miR-27b-3p, mmu-miR-216a-5p, mmu-miR-330-5p, mmu-miR-214-3p, mmu-miR-138-5p, mmu-miR-466o-3p, mmu-miR-190a-5p, mmu-miR-674-5p, mmu-miR-297b-3p, mmu-miR-883a-3p, mmu-miR-3473a, mmu-miR-690, mmu-miR-145a-5p, mmu-miR-1894-5p, mmu-miR-339-5p,
mmu-miR-466j, mmu-miR-33-5p, mmu-miR-1961, mmu-miR-200c-3p, mmu-miR-466m-5p, mmu-miR-1b-5p, mmu-miR-1195, mmu-miR-148a-3p, mmu-miR-466d-5p, mmu-miR-466e-3p, mmu-miR-325-3p, mmu-miR-466c-3p, mmu-miR-3473d, mmu-miR-224-5p, mmu-miR-27a-3p

microRNA set: MAPK cascade (GO:0000165)
